Organism: Homo sapiens
Source: MSigDB 2026.2.Hs, GO biological process

Members (19):
N4BP2L2, HNRNPU, PRICKLE1, LBH, ZFP36L2, HES5, YTHDF2, NFE2L2, GSK3B, TRIM6, HES1, NOTCH1, JAG1, HSPA9, ESRRB, NELFB, TMSB4X, REST, TCF15

Set: GOBP_NEGATIVE_REGULATION_OF_STEM_CELL_DIFFERENTIATION
negative regulation of stem cell differentiation
Exact source: GO:2000737
